Organism: Caenorhabditis elegans
Source: WormEnrichr library GO Biological Process GeneRIF Predicted zscore
Set type: genes predicted for the term from their co-expression with genes already linked to it

Genes (200):
mut-7, mex-6, mes-1, orc-4, wago-1, R11D1.1, rmh-1, K09E3.7, tbck-1, har-2, spr-5, sun-1, plk-1, oops-1, puf-5, F26G1.1, trcs-2, vps-39, C16C8.12, ing-3, ubq-1, snpc-4, ythc-2, unc-59, noca-1,
oma-2, unc-71, Y50D4C.6, F31F6.2, C28A5.1, crml-1, rpb-3, usp-46, F56D2.2, edc-3, sin-3, rad-54.L, F40F8.11, nfi-1, Y77E11A.7, wee-1.3, gon-4, meg-3, meg-2, bltp-2, W06B4.1, efl-1, dog-1, dnj-5, icp-1,
hrpk-2, hsr-9, dscc-1, srgp-1, mdt-27, spn-4, lag-1, pqn-59, Y119C1A.1, H04D03.2, ztf-1, tbcd-1, ttc-17, patr-1, ani-1, meg-1, sur-2, F23D12.2, Y48G1C.8, top-2, gld-3, slr-2, apc-1, emb-5, C50F2.2,
npp-3, C08F8.3, lat-1, tcab-1, F19B10.5, T26A5.6, eri-1, ZK973.1, smc-6, pup-2, mdt-8, npp-21, puf-6, F26F2.7, F18A1.7, R06C7.2, T24D1.2, wdr-83, meg-4, hop-1, rig-4, hmp-2, smc-5, pold-1, apr-1,
C50B6.3, picc-1, samp-1, orc-1, brf-1, R119.1, dcap-2, zif-1, F12F6.1, M01F1.8, ima-2, citk-2, gldr-2, mip-2, cpb-3, rcor-1, clk-2, C50E3.5, ptr-2, dsb-2, usip-1, ints-7, rif-1.1, unc-40, F02E8.4,
zyg-11, egg-3, isw-1, nefr-1, zyg-9, mre-11, athp-2, F41G3.6, deps-1, pgap-1, sumv-1, ekl-5, him-17, fbxa-206, C32D5.10, smc-4, aph-1, mex-1, hpr-17, C13G5.2, K12D12.5, pole-1, athp-1, F46B6.5, abi-1,
tbp-1, nos-1, gei-14, scc-1, F56C9.3, trcs-1, vab-1, msh-6, met-2, Y24F12A.1, B0511.12, T16G12.6, D1044.6, gon-14, C49F5.6, him-1, hira-1, aap-1, aka-1, ifet-1, scc-3, pig-1, zen-4, dsh-2, ulp-2,
rtel-1, ztf-8, puf-7, ergo-1, fsn-1, F55A11.4, duo-3, set-14, tim-1, cyk-4, mcm-7, swsn-2.2, smgl-2, mes-4, pak-2, nemp-1, dom-3, lex-1, glp-1, tlk-1, F33E11.3, npp-10, ced-9, gsox-1, ztf-20

Set: RNA modification (GO:0009451)
